# negative regulation of cGAS/STING signaling pathway

Organism: Bos taurus
Source: Gene Ontology annotations
Aspect: biological process
Evidence codes: IEA electronic annotation; ISS sequence or structural similarity

Any process that stops, prevents or reduces the frequency, rate or extent of cGAS/STING signaling pathway.

Genes annotated directly (4):
- ENPP3 (ectonucleotide pyrophosphatase/phosphodiesterase 3): involved in, ISS; IEA
- PRMT5 (protein arginine methyltransferase 5): involved in, IEA; ISS
- SMPDL3A (sphingomyelin phosphodiesterase acid like 3A): involved in, IEA; ISS
- SPSB3 (splA/ryanodine receptor domain and SOCS box containing 3): involved in, ISS

Genes annotated directly: involved in, IEA (7):
AARS2 AKT1 AURKB LYPLAL1 PELI2 TREX1 ZDHHC18

Identifier: GO:0160049
Parent terms: is a negative regulation of cytoplasmic pattern recognition receptor signaling pathway
Regulates: negatively regulates cGAS/STING signaling pathway
